Organism: Homo sapiens
Source: Rat Genome Database disease ontology annotations
Evidence codes: EXP inferred from experiment; HEP high-throughput expression pattern; IAGP association of genotype and phenotype; IDA direct assay; IEP expression pattern; IMP mutant phenotype; ISO sequence orthology; ISS sequence or structural similarity; TAS traceable author statement

Genes annotated directly (447):
- ABCG2: EXP from CTD PMID:36071497
- ACAA1: ISO from CTD PMID:26670611
- ACACA: EXP from CTD PMID:26670611
- ACADS: EXP from CTD PMID:30827304
- ACAN: ISO PMID:24595230
- ACE: EXP from CTD PMID:18586661; ISO PMID:19620082; ISO PMID:22123369 | treatment, ISO PMID:15894569
- ACE2: EXP from CTD PMID:25973029; IEP PMID:32227090; ISS from MouseDO
- ACLY: EXP from CTD PMID:26670611
- ACTN2: IAGP from ClinVar PMID:25741868
- ADAM17 (ADAM metallopeptidase domain 17): treatment, ISO PMID:22628376
- ADIPOQ: EXP from CTD PMID:19367012; IEP PMID:18192035; IEP PMID:22032915
- ADM: ISO PMID:12623952
- ADRA2C: EXP from CTD PMID:12374873; IAGP PMID:12374873
- ADRB1: EXP from CTD PMID:12374873; IAGP PMID:14502278; ISO PMID:19587314
- ADRB2: ISO PMID:19587314; ISO PMID:20185685
- ADRB3: EXP from CTD PMID:15009959; IEP PMID:11273992; ISO PMID:21549119
- AGER: severity, IEP PMID:20685687
- AGT: EXP from CTD PMID:12025466 | onset, IAGP PMID:17145981 | severity, IEP PMID:24465706 | treatment, ISO PMID:21963897
- AGTR1: EXP from CTD PMID:17208988 | treatment, ISO PMID:21963897
- AGTR2: ISO PMID:18768398; ISO PMID:21963897
- AGXT2: IAGP PMID:27423328
- AKAP6: ISO PMID:24812305
- AKAP9: IAGP from ClinVar PMID:25741868
- ALB (albumin): EXP from CTD PMID:11771600 | disease progression, IEP PMID:22158777
- ALOX12: ISO PMID:15623566
- ALOX15: ISO PMID:16497176; ISO PMID:19546247 | treatment, ISO PMID:34958945
- ALPK3: IAGP from ClinVar PMID:28492532
- AMPD1: susceptibility, IAGP PMID:10086964; IAGP PMID:15135700
- ANK2: IAGP from ClinVar PMID:25741868
- ANKRD23: IEP PMID:15238456
- AOC3: severity, IEP PMID:11052858
- APCS: EXP from CTD PMID:16129801
- APLN: IEP PMID:16263185; ISO PMID:17055480; ISO PMID:17119870
- APOA1: IEP PMID:17517342
- APOC1 (apolipoprotein C1): EXP from CTD PMID:26670611
- APOE: IAGP PMID:9787187
- ARG2: EXP from CTD PMID:36071497
- ARRB1: treatment, ISO PMID:21232674
- ATP1A3 (ATPase Na+/K+ transporting subunit alpha 3): EXP from CTD PMID:18418421
- ATP2A1: EXP from CTD PMID:19776660
- ATP2A2: EXP from CTD PMID:19776660; ISO PMID:21691940
- AVP: EXP from CTD PMID:18179782
- AVPR2: EXP from CTD PMID:12145768
- BAMBI (BMP and activin membrane bound inhibitor): EXP from CTD PMID:29394407
- BAX: treatment, ISO PMID:18097624; ISO PMID:29746994
- BCL2: treatment, ISO PMID:18097624; ISO PMID:29746994
- BCYRN1: IEP PMID:27317124
- BECN1: treatment, ISO PMID:18619688
- BIRC5: ISO PMID:16257070
- BNIP3: treatment, ISO PMID:23508759
- CACNA1C: IAGP from ClinVar PMID:25741868
- CASP1: IEP PMID:17303764
- CASP12 (caspase 12 (gene/pseudogene)): ISO PMID:18787714 | treatment, ISO PMID:27346262
- CASP3: treatment, ISO PMID:29746994
- CASQ2: ISO PMID:21565973
- CAT: EXP from CTD PMID:16105639; IEP PMID:10618301
- CBL: IEP PMID:24583314 | disease progression, IAGP PMID:33779075
- CCL2: EXP from CTD PMID:29959987; ISO PMID:12950323
- CCN1: severity, IEP PMID:30045012
- CCN2: EXP from CTD PMID:17229371
- CCNA2: ISO PMID:16820573
- CCNT1 (cyclin T1): ISO PMID:15297879
- CCR2: IAGP PMID:12719858
- CD40LG: IEP PMID:15716285
- CDH2 (cadherin 2): IAGP from ClinVar PMID:25741868
- CDK9: IEP PMID:15297879; ISO PMID:15297879
- CDKN2B-AS1: EXP from CTD PMID:36071497 | severity, IEP PMID:27317124
- CFD: EXP from CTD PMID:26670611
- CFLAR: IEP PMID:11033112
- CHDH: EXP from CTD PMID:36071497
- CHEK2 (checkpoint kinase 2): IEP PMID:12702777
- CHI3L1: IEP PMID:19961288
- CHRM4: ISO PMID:16497176
- CHRNA4 (cholinergic receptor nicotinic alpha 4 subunit): ISO PMID:16497176
- CIDEA: EXP from CTD PMID:26670611
- CORIN: ISO PMID:15155264; ISO PMID:15191894
- CREB1 (cAMP responsive element binding protein 1): treatment, ISO PMID:34373768
- CRP: EXP from CTD PMID:16360360
- CRYM: EXP from CTD PMID:36071497
- CS: EXP from CTD PMID:8922916; ISO PMID:23099843 | severity, ISO PMID:7484170 | treatment, ISO PMID:28492791
- CSF2: EXP from CTD PMID:11732872
- CSF3 (colony stimulating factor 3): EXP from CTD PMID:15585077
- CST3: susceptibility, IEP PMID:19539088
- CX3CR1 (C-X3-C motif chemokine receptor 1): ISO PMID:24036597
- CXCL2: EXP from CTD PMID:22352330
- CXCL8: EXP from CTD PMID:29959987
- CYBB: EXP from CTD PMID:20304815
- CYP11B1: ISO PMID:19571523
- CYP11B2 (cytochrome P450 family 11 subfamily B member 2): ISO PMID:19571523
- CYP1A2: treatment, ISO PMID:34958945
- DDR1 (discoidin domain receptor tyrosine kinase 1): ISO PMID:16497176
- DIO3: ISO PMID:18259611
- DMD: ISO PMID:41502415
- DNMT1: ISO PMID:23573917
- DOT1L: IAGP from ClinVar PMID:37827158
- DSTN: EXP from CTD PMID:29394407
- DYNLL1: ISO PMID:23832698
- DYRK1A: treatment, ISO PMID:26067684
- ECE1: IEP PMID:11145756; ISO PMID:19596829; ISO PMID:9595392
- EDN1: EXP from CTD PMID:11136700; ISO PMID:10199843 | severity, IEP PMID:8149524 | treatment, IDA PMID:10973842
- EDNRA: EXP from CTD PMID:28095452
- EDNRB: EXP from CTD PMID:28095452
- EGOT: severity, IEP PMID:27317124
- ELOVL6: EXP from CTD PMID:26670611
- ENDOG: ISO PMID:17292393
- ENG: ISO PMID:20156938 | treatment, ISO PMID:20156938
- EP300: IMP PMID:12724418
- EPHX2: EXP from CTD PMID:18443590
- EPO: treatment, IDA PMID:20139114
- ERBB2: ISO PMID:10421602
- ERBB4: ISO PMID:10421602
- ESRRA: IEP PMID:21825219
- EYA4: IAGP PMID:15735644
- EZH2: disease progression, IAGP PMID:33779075
- FADS1: treatment, ISO PMID:22796714
- FADS2: treatment, ISO PMID:22796714; ISO PMID:24284026
- FAS (Fas cell surface death receptor): IEP PMID:9367848 | treatment, ISO PMID:29746994
- FASLG: treatment, ISO PMID:29746994
- FASN: EXP from CTD PMID:26670611
- FBLN5: EXP from CTD PMID:12189163
- FIP1L1 (factor interacting with PAPOLA and CPSF1): EXP from CTD PMID:28347583
- FKBP1B: ISO PMID:17637193
- FOS: ISO PMID:15623567
- FOSL1: ISO PMID:15623567
- FOXC1: IEP PMID:16952980
- FOXC2 (forkhead box C2): IEP PMID:16952980
- FOXO1: IEP PMID:16952980
- FOXP1: IEP PMID:16952980
- FOXP4: IEP PMID:16952980
- FTH1: ISO PMID:18992754
- FTO: IEP PMID:29997116; IEP PMID:33748197 | treatment, ISO PMID:34728610; ISO PMID:36120562
- FXYD1 (FXYD domain containing ion transport regulator 1): ISO PMID:26668322
- GATM: EXP from CTD PMID:16820567; IEP PMID:16820567
- GCG: EXP from CTD PMID:7608802
- GCH1 (GTP cyclohydrolase 1): treatment, ISO PMID:30878404
- GDF15: EXP from CTD PMID:20855664
- GHRL: EXP from CTD PMID:20572026
- GNAQ: ISS from MouseDO | disease progression, IAGP PMID:17720980
- GNB1: disease progression, IAGP PMID:33779075
- GP6: IEP PMID:27601054
- GPX4: EXP from CTD PMID:20304815
- GRK1 (G protein-coupled receptor kinase 1): ISO PMID:12456492
- GRK2: EXP from CTD PMID:26670611; IEP PMID:26248277; ISO PMID:11331748; 1 more | treatment, ISO PMID:29247373
- GRK3: severity, IEP PMID:22685168
- GRK5 (G protein-coupled receptor kinase 5): IEP PMID:26248277 | severity, IEP PMID:22685168
- GRP: IEP PMID:1396815 | exacerbates, IEP PMID:30145817
- GSK3B: EXP from CTD PMID:17901358
- H19: EXP from CTD PMID:36071497 | severity, IEP PMID:27317124
- HAMP: IEP PMID:21080339
- HAND2: EXP from CTD PMID:29394407
- HIF1A: EXP from CTD PMID:15732037; ISO PMID:17582388
- HMGB1: IEP PMID:23708738 | treatment, ISO PMID:24204700
- HMGCS2: EXP from CTD PMID:36071497
- HMOX1: EXP from CTD PMID:22352330 | treatment, ISO PMID:23592614
- HOTAIR: severity, IEP PMID:27317124
- HOTTIP: EXP from CTD PMID:36071497
- HOXA11-AS: EXP from CTD PMID:36071497; IEP PMID:27317124
- HP: treatment, ISO PMID:23494325
- HRH2: susceptibility, ISO PMID:24655024
- HSF1: ISO PMID:24285117
- HSPB1: EXP from CTD PMID:17481944
- HTR2A: ISO PMID:16002744
- HTR2B: EXP from CTD PMID:19023134; ISO PMID:17936780
- IFIT3: EXP from CTD PMID:36071497
- IFNG: EXP from CTD PMID:20938210
- IGF1: ISO PMID:12835956
- IL10: ISO PMID:28939262 | disease progression, ISO PMID:16461369 | treatment, ISO PMID:23778495
- IL17A: ISO PMID:19527710; ISO PMID:19909738
- IL1B (interleukin 1 beta): EXP from CTD PMID:15135663
- IL6: EXP from CTD PMID:15135663; ISO PMID:18280594; ISO PMID:18999900; 1 more
- IL6R: ISO PMID:17095650
- INHBA: ISO PMID:22884154 | severity, IEP PMID:14993131
- INS: EXP from CTD PMID:15628829
- IRX1: treatment, ISO PMID:31640472
- ITGB1: EXP from CTD PMID:11884376
- KAT8: EXP from CTD PMID:27768893
- KCNE1: IEP PMID:17384445; ISO PMID:16497176
- KCNH2: IAGP from ClinVar PMID:25741868
- KCNK2: ISO PMID:25016242
- KDM2A: ISO PMID:25181347
- KMT2D: IAGP from ClinVar PMID:22126750
- KRASP1: EXP from CTD PMID:36071497
- LEP: ISO PMID:18006469
- LEPR: ISO PMID:18006469; ISO PMID:32710530
- LGALS3: ISO PMID:15520318
- LIF: ISO PMID:20051627
- LMNA: IAGP from ClinVar PMID:11897440; IAGP from ClinVar PMID:12768443; IAGP from ClinVar PMID:23183350
- LONP1: IAGP from ClinVar PMID:25741868
- LRRC10: EXP from CTD PMID:36071497
- LTBP2: HEP PMID:32478206; IEP PMID:22587491
- MAP2K1: EXP from CTD PMID:36071497
- MAP2K7: EXP from CTD PMID:21284947
- MAP3K5: ISO PMID:17562954
- MAP3K7: ISO PMID:10802712; ISO PMID:25278099 | treatment, ISO PMID:26706286
- MAPK10: EXP from CTD PMID:36071497
- MAS1 (MAS1 proto-oncogene, G protein-coupled receptor): ISO PMID:21963897
- MDH2 (malate dehydrogenase 2): ISO PMID:16786185
- MIR106B: EXP from CTD PMID:36071497
- MIR107: EXP from CTD PMID:36071497
- MIR125A: EXP from CTD PMID:36071497
- MIR126: EXP from CTD PMID:36071497
- MIR1268A: EXP from CTD PMID:36071497
- MIR1275: EXP from CTD PMID:36071497
- MIR133A2 (microRNA 133a-2): EXP from CTD PMID:28751527
- MIR140: EXP from CTD PMID:36071497
- MIR143: severity, IEP PMID:29728596
- MIR144: EXP from CTD PMID:36071497
- MIR145: EXP from CTD PMID:36071497 | disease progression, ISO PMID:28051023 | treatment, ISO PMID:32554856
- MIR148A: EXP from CTD PMID:36071497
- MIR150: EXP from CTD PMID:36071497
- MIR151A: EXP from CTD PMID:36071497
- MIR15A: EXP from CTD PMID:36071497
- MIR15B: EXP from CTD PMID:36071497
- MIR17: EXP from CTD PMID:36071497
- MIR18A: EXP from CTD PMID:36071497
- MIR18B: EXP from CTD PMID:36071497
- MIR191: EXP from CTD PMID:36071497
- MIR193B: EXP from CTD PMID:36071497
- MIR195: EXP from CTD PMID:36071497
- MIR19A: EXP from CTD PMID:36071497
- MIR20A (microRNA 20a): EXP from CTD PMID:36071497
- MIR20B: EXP from CTD PMID:36071497
- MIR21 (microRNA 21): EXP from CTD PMID:36071497; IEP PMID:19043405; ISO PMID:19043405 | disease progression, ISO PMID:19043405 | treatment, ISO PMID:19043405
- MIR210: EXP from CTD PMID:36071497 | severity, IEP PMID:33783502
- MIR23A: EXP from CTD PMID:36071497
- MIR26B: EXP from CTD PMID:36071497
- MIR27A: ISO PMID:29373037
- MIR28: ISO PMID:29373037
- MIR29C: EXP from CTD PMID:36071497
- MIR301A: EXP from CTD PMID:36071497
- MIR30B: EXP from CTD PMID:36071497
- MIR30E: ISO PMID:25950484
- MIR3135B: EXP from CTD PMID:36071497
- MIR326: EXP from CTD PMID:36071497
- MIR342: EXP from CTD PMID:36071497
- MIR34A: ISO PMID:29373037
- MIR361: EXP from CTD PMID:36071497
- MIR374A: EXP from CTD PMID:36071497
- MIR378F: EXP from CTD PMID:36071497
- MIR409: EXP from CTD PMID:36071497
- MIR423: IEP PMID:20185794
- MIR4428: EXP from CTD PMID:36071497
- MIR4485: EXP from CTD PMID:36071497
- MIR4497: EXP from CTD PMID:36071497
- MIR454: EXP from CTD PMID:36071497
- MIR4721: EXP from CTD PMID:36071497
- MIR4732 (microRNA 4732): EXP from CTD PMID:36071497
- MIR484: EXP from CTD PMID:36071497
- MIR494: EXP from CTD PMID:36071497
- MIR5189: EXP from CTD PMID:36071497
- MIR532: EXP from CTD PMID:36071497
- MIR574: EXP from CTD PMID:36071497
- MIR5787: EXP from CTD PMID:36071497
- MIR590: EXP from CTD PMID:36071497
- MIR6125: EXP from CTD PMID:36071497
- MIR6132: EXP from CTD PMID:36071497
- MIR642A: EXP from CTD PMID:36071497
- MIR660: EXP from CTD PMID:36071497
- MIR664B: EXP from CTD PMID:36071497
- MIR6769B: EXP from CTD PMID:36071497
- MIR6785: EXP from CTD PMID:36071497
- MIR6794: EXP from CTD PMID:36071497
- MIR6869: EXP from CTD PMID:36071497
- MIR6893: EXP from CTD PMID:36071497
- MIR766: EXP from CTD PMID:36071497
- MIR8485: EXP from CTD PMID:36071497
- MIR93: EXP from CTD PMID:36071497
- MIR942 (microRNA 942): EXP from CTD PMID:36071497
- MIR96: EXP from CTD PMID:36071497
- MIR98: EXP from CTD PMID:36071497
- MIR99B: EXP from CTD PMID:36071497
- MIRLET7G (microRNA let-7g): EXP from CTD PMID:36071497
- MIRLET7I: EXP from CTD PMID:36071497
- MME: ISO PMID:12383878
- MMP1: IDA PMID:12892382; ISO PMID:21866669
- MMP13: ISO PMID:10773234 | disease progression, ISO PMID:10773235
- MMP14: disease progression, ISO PMID:10773235
- MMP2: IEP PMID:20606426; ISO PMID:10773234 | severity, IEP PMID:16169329
- MMP3: IEP PMID:20606426
- MMP8: disease progression, ISO PMID:10773235
- MMP9: IEP PMID:16952784; IEP PMID:20606426; ISO PMID:11342481; 1 more
- MSTN: EXP from CTD PMID:16968467; ISO PMID:16968467
- MTHFD2: EXP from CTD PMID:36071497
- MTOR: IEP PMID:20861467
- MX1: EXP from CTD PMID:36071497
- MYBPC3: IAGP from ClinVar PMID:11499719; IAGP from ClinVar PMID:12110947; IAGP from ClinVar PMID:25741868
- MYH6 (myosin heavy chain 6): IAGP from ClinVar PMID:23861362; IEP PMID:9410916 | treatment, ISO PMID:18088389
- MYH7: treatment, ISO PMID:18088389
- MYOC: EXP from CTD PMID:36071497
- MYOCD: ISO PMID:19850880
- MYOD1: treatment, ISO PMID:20060348
- MYPN: IAGP from ClinVar PMID:22286171
- NCAM1: ISO PMID:19853610
- NFE2L2: EXP from CTD PMID:28373008; ISO PMID:29373037
- NGFR: ISO PMID:16497176
- NISCH: IMP PMID:12021582
- NME2: IEP PMID:11121795
- NOS1: ISO PMID:15466641; ISO PMID:23832698
- NOS1AP: ISO PMID:21831995
- NOS2: EXP from CTD PMID:19168511; ISO PMID:11790707
- NOS3: EXP from CTD PMID:19168511 | treatment, ISO PMID:29351461
- NOX1 (NADPH oxidase 1): EXP from CTD PMID:20304815
- NOX4: EXP from CTD PMID:20304815
- NPPA: EXP from CTD PMID:11136700; IEP PMID:11421854; IEP PMID:2143809 | severity, IEP PMID:23566312 | treatment, ISO PMID:23931972
- NPPB: EXP from CTD PMID:11136700; IEP PMID:11421854; IEP PMID:17257273; 1 more | severity, IEP PMID:2143809
- NPR1: EXP from CTD PMID:20881240; ISO PMID:17264312; ISO PMID:9405681
- NPTXR: ISO PMID:16497176
- NPY: ISO PMID:17804485
- NR3C1: treatment, ISO PMID:21737535
- NR3C2: EXP from CTD PMID:15722665
- NRG1: EXP from CTD PMID:19801490
- NRIP1: EXP from CTD PMID:22503866
- NTM (neurotrimin): treatment, IEP PMID:26312848
- NTRK2: ISO PMID:20353035
- OGDHL: EXP from CTD PMID:36071497
- OGT: ISO PMID:22128088
- OLR1: EXP from CTD PMID:22352330
- OPA1: IEP PMID:19493956
- OPRK1: ISO PMID:26365878
- P2RX4: ISO PMID:16497176
- PAMR1: EXP from CTD PMID:28751527
- PARP1: treatment, ISO PMID:19443425
- PCAT14: EXP from CTD PMID:36071497
- PCGEM1: EXP from CTD PMID:36071497; IEP PMID:27317124
- PCK1: EXP from CTD PMID:26670611
- PCMT1: ISO PMID:23647599
- PDE9A: severity, IEP PMID:33787083 | treatment, ISO PMID:28649129
- PDGFRA: EXP from CTD PMID:28347583
- PDPK1: EXP from CTD PMID:19429709
- PDYN: ISO PMID:26365878
- PEBP1: EXP from CTD PMID:26670611
- PGF: ISO PMID:19327525
- PHF6: disease progression, IAGP PMID:33779075
- PIK3CG: EXP from CTD PMID:12963636; ISO PMID:15936620
- PKD1: IAGP from ClinVar PMID:17582161
- PKP2: IAGP from ClinVar PMID:25741868
- PLA2G7: IEP PMID:16952920
- PLAT: EXP from CTD PMID:22352330
- PLCD1: ISO PMID:11181012
- PLD2: ISO PMID:15601581
- PLN: treatment, ISO PMID:22947202; ISO PMID:22970977
- PNPLA2: EXP from CTD PMID:35218467
- POMC: EXP from CTD PMID:3026683
- PON1: EXP from CTD PMID:26670611
- POR: EXP from CTD PMID:36071497
- POSTN: treatment, IEP PMID:16414453; ISO PMID:15381649
- PPARG: EXP from CTD PMID:26670611
- PPARGC1A: EXP from CTD PMID:19808358; ISO PMID:23297372; ISS from MouseDO | onset, ISO PMID:23342071
- PPM1K: EXP from CTD PMID:36071497
- PPP1CA: ISO PMID:12024026
- PPP1CC: ISO PMID:26668322
- PPP1R1A: EXP from CTD PMID:20071777
- PPP2CA: IEP PMID:14567976
- PRKACA: IDA PMID:10830164
- PRKAG2: IAGP from ClinVar PMID:24033266
- PRKAR2A (protein kinase cAMP-dependent type II regulatory subunit alpha): IDA PMID:10830164
- PRKAR2B: EXP from CTD PMID:26670611
- PRKCA: ISO PMID:17556659
- PRKCB: ISO PMID:12392998
- PRL: EXP from CTD PMID:18926768
- PROS1: IAGP from ClinVar PMID:10077735
- PTGIS (prostaglandin I2 synthase): treatment, ISO PMID:27802898
- PTGS1: EXP from CTD PMID:20304815
- PTGS2: EXP from CTD PMID:20304815
- PTH: EXP from CTD PMID:17162251; IEP PMID:21939825
- PTPRF: EXP from CTD PMID:28751527
- RAC1: EXP from CTD PMID:16155095
- RAMP2: ISO PMID:12623952
- RAPGEF3: IEP PMID:18323524
- RBFOX2: ISO PMID:25753418
- RBM10: ISO PMID:30257214
- RBM20: IAGP from ClinVar PMID:25741868
- RBP4: EXP from CTD PMID:26670611 | treatment, IEP PMID:22785609
- REN: EXP from CTD PMID:1647690 | exacerbates, IEP PMID:17526990
- RETN: EXP from CTD PMID:26670611; IEP PMID:22240747
- RMST: EXP from CTD PMID:36071497; IEP PMID:27317124
- RNLS: ISO PMID:21297953
- RNY5: severity, IEP PMID:27317124
- ROCK2: EXP from CTD PMID:29394407
- RPPH1: severity, IEP PMID:27317124
- RRAD: IEP PMID:18056528
- RSAD2: EXP from CTD PMID:36071497
- RYR1: IDA PMID:29593014; ISO PMID:29593014
- RYR2: IAGP from ClinVar PMID:25741868; ISO PMID:16483256
- SCN5A: IAGP from ClinVar PMID:25741868; ISO PMID:19584134
- SCN8A: ISO PMID:19584134
- SCNN1B: ISO PMID:26297031
- SCNN1G: ISO PMID:26297031
- SELP: ISO PMID:19193626
- SERPINC1: IAGP from ClinVar PMID:17849067
- SERPINE1: EXP from CTD PMID:22352330
- SIRT1: EXP from CTD PMID:24535859
- SIRT3: ISO PMID:22155497
- SLC22A5: treatment, ISO PMID:22796714
- SLC2A4: severity, IEP PMID:18778861
- SLC6A4: IAGP PMID:17307423
- SLC8A1: ISO PMID:17536604
- SLC9A1: EXP from CTD PMID:19027022; IMP PMID:18776042
- SMC1A: disease progression, IAGP PMID:33779075
- SNCA: EXP from CTD PMID:36071497
- SOD1: EXP from CTD PMID:20304815
- SOD2: EXP from CTD PMID:16105639; ISS from MouseDO
- SOD3: EXP from CTD PMID:20304815
- SOX2: ISO PMID:34321385
- SOX2-OT (SOX2 overlapping transcript): EXP from CTD PMID:36071497 | severity, IEP PMID:27317124
- SOX4: EXP from CTD PMID:29394407
- SPHKAP: EXP from CTD PMID:36071497
- SRA1: severity, IEP PMID:27317124
- SRF: IEP PMID:11893590
- SRI: ISO PMID:12754254; ISO PMID:20945956
- SRSF2: disease progression, IAGP PMID:33779075
- STAT3: EXP from CTD PMID:36071497
- TBX19: IAGP from ClinVar PMID:25741868
- TBX20: EXP from CTD PMID:29394407
- TH: ISO PMID:21287352; ISO PMID:7715703
- TIMP1: ISO PMID:10773234
- TIMP2: ISO PMID:10773234
- TIMP4: ISO PMID:10773234
- TLR2: EXP from CTD PMID:29959987
- TMEM71: EXP from CTD PMID:36071497
- TNF: EXP from CTD PMID:15135663; TAS PMID:14685701; ISO PMID:28939262; 1 more | severity, IEP PMID:11100001 | treatment, ISO PMID:11668085; ISO PMID:15210453
- TNFRSF11B: ISO PMID:15883214
- TNFRSF1A: EXP from CTD PMID:16360360
- TNFRSF1B (TNF receptor superfamily member 1B): IMP PMID:21135513
- TNNI3: IAGP from ClinVar PMID:12707239; IAGP from ClinVar PMID:25741868
- TNNT2: EXP from CTD PMID:12322705
- TOMM70: IEP PMID:25022898; ISO PMID:24395194
- TP53: ISO from CTD PMID:21284947
- TRPM4: EXP from CTD PMID:33594499
- TTN: IAGP from ClinVar PMID:23861362; IAGP from ClinVar PMID:25741868
- TTR: IAGP from ClinVar PMID:1355416
- TUBB: ISO from CTD PMID:16155095
- TXNRD1: EXP from CTD PMID:36071497
- UCN: IEP PMID:19808377
- UCN2: EXP from CTD PMID:16330704; IEP PMID:12076554
- UCP1: EXP from CTD PMID:26670611
- UCP2: ISO PMID:20193183; ISO PMID:20809120
- UCP3: ISO PMID:20809120
- UTS2: IEP PMID:12791592 | severity, IEP PMID:16364499
- VCL: IAGP from ClinVar PMID:24033266
- VEGFA: EXP from CTD PMID:15732037
- VWF (von Willebrand factor): EXP from CTD PMID:22352330
- XAF1: EXP from CTD PMID:36071497
- XDH: EXP from CTD PMID:19933411
- YY1: IDA PMID:12754214
- ZEB2-AS1 (ZEB2 antisense RNA 1): EXP from CTD PMID:36071497
- ZFPM2: exacerbates, ISO PMID:18658259

Genes annotated directly: ISS from MouseDO (5):
- CALR (calreticulin)
- CSRP3 (cysteine and glycine rich protein 3)
- CXCR4 (C-X-C motif chemokine receptor 4)
- MED1 (mediator complex subunit 1)
- MTPN (myotrophin)

Shown not to apply (1):
- GNAQ : no association, IAGP PMID:17720980

Further genes annotated to more specific terms (132):
MIR125B2, KANK2, IL18, TRIM63, ADRA1D, IL27, CX3CL1, CTNNB1, ADORA1, EPN3, DKK3, GPD1L, IDH2, CAST, NEBL, CCL5, AKIP1, HDAC1, BMP10, DSG2, PTPN3, ADORA2A, ITPR1, CFTR, METTL14,
ID1, MYOM2, PPA2, AQP1, TLR4, SIPA1L1, DSC2, SLC9A3, WDR45, DSP, ATP13A3, MIR141, JUP, MYLK, IFT122, FOXF1, FNDC5, ADCY5, ELK3, HCN4, SLC25A4, TBCK, PLXND1, FXYD3, COL6A1,
BMPR1B, PIK3IP1, CDC25B, MFN2, ATG7, BMPR2, SMAD9, CKB, CPS1, F2, PTP4A2, IGF2R, FHL1, ACVRL1, KNG1, CYRIB, MS4A6A, CXCL12, UBIAD1, CREG1, HDAC5, ALDH2, BMPR1A, ABCC8, ZNF532,
MFF, VDAC1, TRDN, FBXO32, MIR761, ITGB3, ACSL3, HDAC4, SOX17, MFN1, CXCL3, VIP, SLMAP, KLF9, CACNA2D1, SCN10A, LINC01588, ATM, PRKAA2, CACNB2, SPOP, APOB, TNFRSF12A, COL4A1, PIK3CA,
SP4, CAPNS1, ACACB, TMEM43, PLPP3, NNMT, CXCL1, NDUFB5, SIRT6, AKT1, RFC1, HAVCR1, FIBIN, SFRP1, GJA1, KCNK3, KCNN2, MYL2, ITLN1, GAS5, GAA, KCNJ2, INS-IGF2, ADRA2B, FGFR2,
HSPA1A, COL8A1, CAV1, NUPR1, TNFSF4, CKM, TBX4

Disease: congestive heart failure
A heart disease that is characterized by any structural or functional cardiac disorder that impairs the ability of the heart to fill with or pump a sufficient amount of blood throughout the body.
Identifier: DOID:6000
Synonyms: Cardiac Failure; CHF; congestive cardiac failure; congestive heart disease; Heart Decompensation; Heart Failure
Parent terms: is a heart disease
Child terms with annotated genes: cardiac arrest (62); Cor pulmonale (36); Cardiac Edema (3); Paroxysmal Dyspnea (1); Ventricular Dysfunction (74); Cardio-Renal Syndrome (3); systolic heart failure (5); diastolic heart failure (36)
